# lipid homeostasis

Organism: Rattus norvegicus
Source: Gene Ontology annotations
Aspect: biological process
Evidence codes: IBA biological aspect of ancestor; IDA direct assay; IEA electronic annotation; IMP mutant phenotype; ISO sequence orthology; ISS sequence or structural similarity

Any process involved in the maintenance of an internal steady state of lipid within an organism or cell.

Genes annotated directly (17):
- Cebpa (CCAAT/enhancer binding protein alpha): involved in, ISS; IEA
- Atp13a2 (ATPase cation transporting 13A2): involved in, IEA; ISO
- G6pc1 (glucose-6-phosphatase catalytic subunit 1): involved in, IMP PMID:9813078; IEA
- Bloc1s6 (biogenesis of lysosomal organelles complex 1 subunit 6): involved in, IEA
- Hnf4a (hepatocyte nuclear factor 4, alpha): acts upstream of positive effect, ISO
- Sar1b (secretion associated, Ras related GTPase 1B): involved in, ISS; IEA; ISO
- Nr1d2 (nuclear receptor subfamily 1, group D, member 2): involved in, ISS; IEA; ISO
- Apoa4 (apolipoprotein A4): involved in, IEA; ISO
- Pnpla8 (patatin like domain 8, phospholipase A2): involved in, ISS; IEA; ISO
- Fitm2 (fat storage-inducing transmembrane protein 2): involved in, IBA; IEA; ISO
- Hps6 (HPS6, biogenesis of lysosomal organelles complex 2 subunit 3): acts upstream of or within, ISO | involved in, ISO
- Adrb1 (adrenoceptor beta 1): involved in, IMP PMID:22457517
- Pkp2 (plakophilin 2): involved in, IMP PMID:21985446
- Angptl3 (angiopoietin-like 3): involved in, IEA; ISO
- Hps1 (HPS1, biogenesis of lysosomal organelles complex 3 subunit 1): acts upstream of or within, ISO | involved in, ISO
- Gck (glucokinase): involved in, IDA PMID:22925001
- Thada (THADA, armadillo repeat containing): acts upstream of, ISO

Genes annotated directly: involved in, IBA (11):
Pnpla2, Cln8, Adck1, Abhd8, Tm6sf2, Abhd5, Pnpla3, Tlcd4, Tlcd3a, Fitm1, Pnpla1

Genes annotated directly: acts upstream of or within, ISO (8):
- Lipa (lipase A, lysosomal acid type)
- Asgr2 (asialoglycoprotein receptor 2)
- Scd (stearoyl-CoA desaturase)
- Etnppl (ethanolamine-phosphate phospho-lyase)
- Acaca (acetyl-CoA carboxylase alpha)
- Apoe (apolipoprotein E)
- Abca12 (ATP binding cassette subfamily A member 12)
- Cert1 (ceramide transporter 1)

Genes annotated directly: involved in, ISO (12):
Acox1, Ddx3x, Mtch2, Nr1h2, Nr1h3, Or10j5, Rab30, Surf4, Trem2, Usf1, Usf2, Zbtb20

Genes annotated directly: involved in, ISS; ISO (4):
Rbp1, Ccdc127, Abcb11, Abcb4

Further genes annotated to more specific terms (151):
Apoc3, Rilp, Mttp, Tspo, Lrp1b, Tgfb1, Tlcd1, Osbpl1a, Rab18, Rtn4, Mir185, Cyp7a1, Pla2g10, Fabp4, Ttc39b, Cav3, Tlcd2, Slc25a27, Scarb1, Pcsk5, Ehd1, Gip, Cyp7b1, Pnliprp1, Dgat1,
Abca3, Lcat, Pold1, Ormdl2, Ormdl3, Nus1, Apoc4, Mia2, Commd9, Gpihbp1, Npc1l1, Lipc, Commd1, Apoc1, Hdac9, Itgb6, Fundc2, Abcd1, Abcg8, Enpp7, Ins2, Mir148a, Adora1, Prkaa1, Mylip,
Mtln, Xbp1, Nr5a2, Il18, Gpr39, Sesn2, Tmem97, Abcg4, Prkaa2, Mir19b1, Pex2, Map2k1, Gphra, Apoa1, Gpr180, Hsdl2, Fbn1, Ces1d, Npc1, Apoc2, Rora, Mir132, C1qtnf3, Apob, Srebf2,
Hmgcr, Pla2g12b, Osbpl9, Osbpl10, Lipg, Lyst, Mir27b, Plscr3, Ncor1, Abcg5, Nfe2l1, Plpp6, Nr1d1, Soat2, Fgfr4, Angptl8, Cd24, Dgat2, Ttc39d, Mir33, Negr1, Abca1, Sirt1, Abca2, Lpl,
Nr1h4, Gckr, Pnliprp2, Mlxipl, Nr1h5, Mir182, Npc2, Gramd1b, Got1, Ldah, Lrp5, Abcg1, Osbpl11, Furin, Vapa, Fabp1, Osbpl8, Pnlip, Apoa2, Mir144, Cav1, Fabp3, Alms1, Apoa5, Rcn3,
Tsku, Lima1, AABR07028902.1, Ldlrap1, Insig1, Mir19b2, Ephx2, Soat1, Lamtor1, Atg7, Abca5, Malrd1, Dctn1, Ampd2, Angptl4, Ldlr, Med13, Raly, Hpn, Pcsk9, Sec24a, Rab7a, Gpam, Lamtor1l1, Slc25a46,
Errfi1

Identifier: GO:0055088
Parent terms: is a chemical homeostasis
Child terms with annotated genes: fatty acid homeostasis (17); acylglycerol homeostasis (47); phospholipid homeostasis (21); sterol homeostasis (120); intracellular sphingolipid homeostasis (5)
